# lysophospholipid acyltransferase activity

Organism: Homo sapiens
Source: Harmonizome dataset GO Molecular Function Annotations 2015
Set type: molecular function

Catalysis of the transfer of acyl groups from an acyl-CoA to a lysophospholipid. (Gene Ontology, GO_0071617)

Genes (13):
ABHD5, AGPAT1, AGPAT2, AGPAT3, AGPAT4, AGPAT5, GPAT3, GPAT4, LCLAT1, LPCAT2, LPCAT4, MBOAT2, MBOAT7

Link: http://amigo.geneontology.org/amigo/term/GO:0071617
